ELK1 (ETS transcription factor ELK1)
Homo sapiens, ChEA3 tissue library, skin

Content: genes co-expressed with the factor in samples of this tissue

Co-expressed genes (300):
SZRD1, IRAK1, ARHGDIA, SENP3, RAB5C, BAX, YKT6, B4GALT2, TMUB1, CALM3, MAF1, ZNF653, CDK16, TMEM184B, ZNF787, HSF1, SGTA, NELFB, TRAF7, TSPAN17, TMEM250, ATAD3A, AKT1S1, SSBP4, MAPKAPK2,
TFE3, UBE2M, RAB35, KLF16, LRFN4, ZNF777, WIZ, SCAF1, ATXN7L3, FKBP8, ZNF865, CTDNEP1, PTPA, KCTD17, NSMF, U2AF2, MAZ, APH1A, STARD3, NACC1, CCDC106, UBE2J2, MRPL12, IMPDH1, MGAT4B,
ZNF358, SLC2A4RG, SURF4, RAB1B, INO80E, ZBTB45, RAVER1, CHMP1A, PRR7, GNB2, PES1, PPP1R14B, CENPB, DOHH, RIC8A, SUMO3, GSK3A, CSNK1G2, AKT1, DLST, ZNF205, PRKCSH, DDA1, CLPTM1L, SLC52A2,
SF3B4, STRN4, SCYL1, PDAP1, FPGS, GFER, PPP6R1, GTPBP6, RNF126, CANT1, SF3A2, PPP5C, COPE, BTBD2, TSSK6, CARM1, ZMYND19, SNAPC2, RALY, UBTD1, E2F4, HOMER3, PPP4C, REXO1, CHTF8,
RP11-343C2.11, RBM42, MLLT1, DDX54, PFN1, URM1, MAP2K2, HIRA, PSKH1, MEPCE, GTF2H4, GRINA, RPS2P5, AP2A1, POLDIP2, PRELID1, STX5, GJD3, GNA11, TMED9, KHSRP, SIGMAR1, MBD3, FZR1, KLC2,
MYPOP, PIK3R2, SEC61A1, LRRC59, PTBP1, EVI5L, TAB1, PRKACA, STUB1, VPS37C, TPD52L2, NCLN, ABHD16B, CIZ1, SORBS3, PEX10, UBE2S, RPS6KA4, UBE2Z, DGKZ, SELENON, CDC37, SLC4A2, CSK, EIF5A,
SDF4, EMD, ADRM1, LRRC73, ISOC2, MGAT1, TNIP2, HGS, DAPK3, GPR137, HDGF, BAG6, RCC1L, PGAP6, RELA, INTS5, SART1, UBALD1, PEX5, GNAI2, PPP1R9B, RABL6, SRM, PTGES2, VARS1,
RNF40, EPN1, KCTD5, ZC3H3, LONP1, CD151, THOP1, PRPF19, SLC25A22, ISY1-RAB43, DRAP1, ZC3H7B, OTUD5, MZT2B, ERF, CRTC2, TMEM129, MTCH1, ARMC6, ATXN2L, GNL1, GNA12, SPINDOC, FASTK, FAAP100,
CDC42EP1, CLPTM1, H2AX, MED24, LMF2, CCDC124, CCNQ, P4HB, CORO1B, G6PD, RAB11FIP5, STK11, MLF2, MRPS34, RNF167, SRC, TADA3, NFKBIL1, WDR45B, USP5, SLC39A7, ANKRD52, TRIR, TAF6L, PPDPF,
NUCB1, ERGIC1, RELL2, TRABD, SLC25A39, PSMD3, NADK, GPAA1, YDJC, MPDU1, ATF5, RP11-603B24.2, TAF6, CNOT3, RAB5IF, TSC22D4, PRRC2A, SF3A1, KLHDC3, WDR18, TLE5, ST6GALNAC6, MYDGF, BCAR1, TNFRSF12A,
TUSC2, DCAF15, TSPAN4, ZDHHC18, SIRT6, TAOK2, CAPNS1, INTS15, SHKBP1, RAD23A, RBM15B, GMEB2, MED16, UBE2I, TP53I13, CDIPT, TRPC4AP, TSR3, TOMM40, PNPLA6, ZDHHC1, AAMP, AP1S1, ABHD8, IRF2BP1,
SND1, MRGBP, ARAF, ADISSP, RANBP3, LMAN2, SDHAF1, TSSC4, MRPL4, DHX37, MTA2, PPAN, CCDC85B, POFUT1, CTU2, ALYREF, UPF1, NDOR1, MTA1, BCL2L1, FBRS, ABL1, TMEM198, TCEA2, GNB1
